# ZNF572 (zinc finger protein 572)

Organism: Homo sapiens
Source: ChEA3 tissue library, urinary
Content: genes co-expressed with the factor in samples of this tissue

Co-expressed genes (300):
RP5-874C20.8, CTD-2027I19.2, HYAL6P, BDP1P, SIRPD, INMT-MINDY4, RP11-578F21.6, CTD-2587H24.4, TRBV8-2, AP000351.1, AC002985.3, CTD-2350C19.5, RP11-715J22.1, TRAV8-2, S100A6, PSME1, TMEM59, WASHC3, C9orf50, AC006328.9, RP11-1365D11.1, RPS28P1, RP1-169P22.2, CTD-2054H24.1, RP11-677O4.5,
RP13-34L8.8, DNAI1, RPS29P28, RP1-197O17.3, RP11-529A4.15, DEFA7P, RP11-169K16.8, BTG4P1, MTND4LP19, RP11-248E9.4, PNPLA4P1, LINC03052, IGKV2D-19, RP11-107P7.2, MTCYBP6, DUXAP11, MTND4LP25, CTD-2230M5.1, AC008834.2, HPRT1P3, MTND1P1, MTND3P3, RP11-17E15.1, USP9YP27, RP11-726G23.8,
RP13-77O11.12, RP11-790L1.3, CH17-223I5.10, GU182354.5, AF196972.10, RP11-552E4.4, AC017019.1, RPL18AP17, RP11-1437A8.2, RP11-366N18.5, CDY8P, RP11-395E19.5, ELOCP12, ELOCP6, USP9YP12, RP11-726G23.6, MTND1P12, RP11-450H5.3, AC005042.1, AC006499.9, AC008622.1, AC008641.1, AC010518.3, AC011380.1, AC012363.1,
AC015818.6, AC016734.1, AC018902.1, AC022210.1, AC026449.1, AC055866.1, AC069499.1, AC073130.2, AC087499.8, AC096649.1, AC104581.1, AC105009.1, AC126407.1, AL135842.1, AL138751.1, AL158839.1, AL162426.1, AL356135.1, AP001888.1, CH17-184J24.2, CH17-184J24.3, CH17-184J24.4, CH17-220P3.1, CH17-220P3.2, CH17-220P3.3,
CR759815.1, CR847794.1, CT476828.1, CT476828.10, CT476828.12, CT476828.13, CT476828.14, CT476828.16, CT476828.17, CT476828.18, CT476828.19, CT476828.2, CT476828.23, CT476828.24, CT476828.25, CT476828.3, CT476828.4, CT476828.6, CT476828.9, CTD-3216D2.4, DASS-397D15.4, GU182339.6, GU182354.3, GU182358.3, IGHD1-1,
IGHD1-14, IGHD1-20, IGHD1-26, IGHD1-7, IGHD1OR15-1A, IGHD1OR15-1B, IGHD2-21, IGHD2-8, IGHD4-11, IGHD4-17, IGHD4-23, IGHD4-4, IGHD4OR15-4A, IGHD4OR15-4B, IGHD5-12, IGHD5-18, IGHD5-24, IGHD5-5, IGHD5OR15-5A, IGHD5OR15-5B, IGHD6-13, IGHD6-19, IGHD6-25, IGHD6-6, IGHD7-27,
IGHV1OR16-2, IGHVIII-22-2, NMTRS-TGA3-1, OFD1P13Y, RP1-66C13.2, RP11-144A16.5, RP11-145M9.2, RP11-157B13.10, RP11-23E10.5, RP11-324E6.8, RP11-32B5.4, RP11-432M8.4, RP11-467N20.8, RP11-483E23.12, RP11-536P16.11, RP11-733D4.2, RP6-166C19.17, RP6-166C19.18, RP6-166C19.20, RP6-166C19.23, SPDYE13, TRBD1, TRDD1, TRDD2, TRDD3,
TSPY16P, USP9YP24, WI2-1043J20.1, XXBAC-BCX105G6.11, GU182353.5, RAB9AP2, RAB9AP5, IGHVII-65-1, RP1-91N13.1, RP11-100N3.2, IGHVIII-5-1, RP11-932O9.3, USP9YP11, RP11-1437A8.7, RP11-23E10.7, RP11-586K12.7, MTND3P24, IGHVII-62-1, ELOCP10, ELOCP34, RP11-390C19.1, AC007322.5, REXO1L10P, GU182339.12, GU182347.12,
ELOCP35, TRDJ1, CTD-2331H12.9, GXYLT1P1, AC010154.2, REXO1L9P, CTD-2533K21.2, RP11-552J9.13, IGKV3-25, AC010086.5, RP11-485B17.3, USP9YP18, RP11-441G8.1, RP11-147B8.3, CDY12P, CDY13P, RP11-552J9.14, RP11-56L13.6, RP11-153F5.2, RP11-716D19.1, HSFY7P, HSFY8P, RP11-564H18.1, RP11-27G13.5, ARPC4-TTLL3,
RHOXF1, ELOCP11, ELOCP16, KB-1410C5.4, RP11-144A16.4, IGHD3-9, IGKV3D-34, IGHVIII-5-2, RP11-507A3.1, RP11-373F14.1, IGHVIII-25-1, RAB9AP4, TEX28P1, TEX28P2, RP11-856M7.7, AC006390.4, RP1-85D24.4, AC133104.2, RP3-369A17.6, CH17-223I5.7, RP11-321E2.11, CTC-550B14.10, GNG5P5, MTCO1P56, RP11-281H11.2,
RP11-1012A1.4, RBMY2UP, RP11-822P1.1, IGHD2-15, RP11-241N4.2, RP11-586K12.5, RP11-474O21.2, RP11-630H24.3, USP9YP23, RP11-536P16.8, USP9YP16, RP11-683L23.6, RP11-380I20.2, ARL2BPP10, PMF1-BGLAP, RP11-424E7.5, RP11-175M2.1, CT47A6, LCE3B, MED13P1, RP11-19P22.3, RP11-760D2.9, AC004866.1, USP9YP30, B3GNTL1P2,
RP11-576N17.6, OR10AK1P, RP11-289I10.3, IGHV8-51-1, ZNF114P1, RP11-313I2.8, TSKS, AC092628.3, USP9YP33, OR5BM1P, RP5-1114G22.1, IGHVII-15-1, RP3-380C13.2, RP1-73A14.2, RP11-93B21.1, PHKG1P4, USP9YP36, HLA-N, IGHD2OR15-2A, IGHD2OR15-2B, RP11-428F18.2, VN1R36P, RP11-421B23.2, RP5-1014O16.1, ELOCP5
